Organism: Canis lupus familiaris
Source: miRDB v6.0
Method: targets predicted by MirTarget, scored from 50 to 100; a score above 80 is most likely real

Predicted targets, score 80 to 90 (29):
- ABCC2 (ATP binding cassette subfamily C member 2)
- ADIPOR2 (adiponectin receptor 2)
- AKAP5 (A-kinase anchoring protein 5)
- ANTXR2 (ANTXR cell adhesion molecule 2)
- ATG12 (autophagy related 12)
- ATP2B2 (ATPase plasma membrane Ca2+ transporting 2)
- CAPG (capping actin protein, gelsolin like)
- CSF1R (colony stimulating factor 1 receptor)
- FXYD6 (FXYD domain containing ion transport regulator 6)
- INTS14 (integrator complex subunit 14)
- JAG1 (jagged canonical Notch ligand 1)
- KCNJ8 (potassium inwardly rectifying channel subfamily J member 8)
- KRT124 (keratin 124)
- LOC106559329 (formin-like protein 7)
- MASP2 (MBL associated serine protease 2)
- MED11 (mediator complex subunit 11)
- NAA11 (N-alpha-acetyltransferase 11, NatA catalytic subunit)
- NDRG4 (NDRG family member 4)
- NEK9 (NIMA related kinase 9)
- PAX5 (paired box 5)
- POFUT4 (protein O-fucosyltransferase 4)
- PPP4R4 (protein phosphatase 4 regulatory subunit 4)
- SKI (SKI proto-oncogene)
- SLC24A2 (solute carrier family 24 member 2)
- SLC26A7 (solute carrier family 26 member 7)
- SMIM14 (small integral membrane protein 14)
- TAB2 (TGF-beta activated kinase 1 (MAP3K7) binding protein 2)
- TMEM169 (transmembrane protein 169)
- TTC9 (tetratricopeptide repeat domain 9)

Predicted targets, score 90 to 100 (4):
- CNTNAP2 (contactin associated protein 2)
- PIK3CA (phosphatidylinositol-4,5-bisphosphate 3-kinase catalytic subunit alpha)
- PCMTD1 (protein-L-isoaspartate (D-aspartate) O-methyltransferase domain containing 1)
- DDHD2 (DDHD domain containing 2)

Transcript models since retired from RefSeq, score 80 or more (58):
XM_005630924, XM_005632163, XM_005637371, XM_534091, XM_005618616, XM_005637060, XM_014112730, XM_540138, XM_541145, XM_005629216, XM_014110316, XM_005632318, XM_005628645, XM_014113785, XM_849522, XM_014116140, XM_014109973, XM_014109175, XM_003432745, XM_005632162, XM_014116679, XM_014115135, XM_003431985, XM_014110328, XM_014110275,
XM_863433, XM_014116680, XM_014116678, XM_005623479, XM_856735, XM_014119544, XM_535146, XM_848421, XM_005640221, XM_862432, XM_014110301, XM_848200, XM_005629218, XM_005629215, XM_005619538, XM_005631964, XM_537472, XM_005640222, XM_003435066, XM_005617066, XM_005632319, XM_005615503, XM_014109177, XM_014116015, XM_014116677,
XM_005629217, XM_005630310, XM_005642288, XM_014106444, XM_005633758, XM_005632159, XM_005638526, XM_543766

microRNA: cfa-miR-8799g
